Organism: Homo sapiens
Source: Enrichr library Cancer Cell Line Encyclopedia
Set type: genes highly expressed in a cancer cell line relative to other lines
Resource: https://portals.broadinstitute.org/ccle/home

Genes (80):
- AGFG2 (ArfGAP with FG repeats 2)
- AHI1-DT (AHI1 divergent transcript)
- BARX2 (BARX homeobox 2)
- BCAR4 (breast cancer anti-estrogen resistance 4)
- BPIFB1 (BPI fold containing family B member 1)
- BTC (betacellulin)
- CALB1 (calbindin 1)
- CATSPER3 (cation channel sperm associated 3)
- CDH5 (cadherin 5)
- CDNF (cerebral dopamine neurotrophic factor)
- CES3 (carboxylesterase 3)
- CES4A (carboxylesterase 4A)
- CHDH (choline dehydrogenase)
- CLDN8 (claudin 8)
- CNBD1 (cyclic nucleotide binding domain containing 1)
- CPA3 (carboxypeptidase A3)
- CSF2RA (colony stimulating factor 2 receptor subunit alpha)
- CT83 (cancer/testis antigen 83)
- CYP39A1 (cytochrome P450 family 39 subfamily A member 1)
- CYP4B1 (cytochrome P450 family 4 subfamily B member 1)
- CYP4F12 (cytochrome P450 family 4 subfamily F member 12)
- CYP4F2 (cytochrome P450 family 4 subfamily F member 2)
- CYP4Z1 (cytochrome P450 family 4 subfamily Z member 1)
- CYSRT1 (cysteine rich tail 1)
- DNAJC28 (DnaJ heat shock protein family (Hsp40) member C28)
- DOK7 (docking protein 7)
- FAM3D (FAM3 metabolism regulating signaling molecule D)
- FBXO2 (F-box protein 2)
- FGFBP2 (fibroblast growth factor binding protein 2)
- FILIP1 (filamin A interacting protein 1)
- FN3KRP (fructosamine 3 kinase related protein)
- FRMD3 (FERM domain containing 3)
- FRMD8 (FERM domain containing 8)
- FUT3 (fucosyltransferase 3 (Lewis blood group))
- FUT6 (fucosyltransferase 6)
- GRHL3 (grainyhead like transcription factor 3)
- IFNL2 (interferon lambda 2)
- IL20RA (interleukin 20 receptor subunit alpha)
- KCNRG (potassium channel regulator)
- KLF3-AS1 (KLF3 antisense RNA 1)
- KLKB1 (kallikrein B1)
- LCE3D (late cornified envelope 3D)
- LINC00589 (long independently transcribed non-coding RNA 589)
- LOC100127888
- LOC100129620
- LOC100505478
- LOC100505875
- LOC100506272
- LOXL4 (lysyl oxidase like 4)
- MAGEB6 (MAGE family member B6)
- MRGPRX3 (MAS related GPR family member X3)
- MUC5B (mucin 5B, oligomeric mucus/gel-forming)
- MYBPC1 (myosin binding protein C1)
- NPY1R (neuropeptide Y receptor Y1)
- OOEP (oocyte expressed protein)
- OVOL1 (ovo like transcriptional repressor 1)
- PEX7 (peroxisomal biogenesis factor 7)
- PI3 (peptidase inhibitor 3)
- PLA2G7 (phospholipase A2 group VII)
- PRSS30P (serine protease 30, pseudogene)
- PSCA (prostate stem cell antigen)
- RFX5 (regulatory factor X5)
- RPTN (repetin)
- RSPH3 (radial spoke head 3)
- SLC52A3 (solute carrier family 52 member 3)
- SLC60A1 (solute carrier family 60 member 1)
- SLC6A14 (solute carrier family 6 member 14)
- SMPX (small muscle protein X-linked)
- SPATA1 (spermatogenesis associated 1)
- SPRR1A (small proline rich protein 1A)
- SPRR3 (small proline rich protein 3)
- SYT8 (synaptotagmin 8)
- TIRAP (TIR domain containing adaptor protein)
- TJP3 (tight junction protein 3)
- TMEM61 (transmembrane protein 61)
- TNFSF15 (TNF superfamily member 15)
- TNNI2 (troponin I2, fast skeletal type)
- TRPV4 (transient receptor potential cation channel subfamily V member 4)
- TTC22 (tetratricopeptide repeat domain 22)
- ZG16B (zymogen granule protein 16B)

Set: SNUC2A LARGE INTESTINE
